GO term: sphingomyelin phosphodiesterase activity
Species: Nakaseomyces glabratus CBS 138
Database: Gene Ontology annotations
Description: Catalysis of the reaction: H2O + sphingomyelin = ceramide + choline phosphate + H+.
Identifier: GO:0004767
Synonyms: sphingomyelinase activity
Parent terms: is a phosphoric diester hydrolase activity; is a sphingophospholipase activity
Aspect: molecular function
Evidence codes: IEA electronic annotation

Genes annotated directly (1):
- CAGL0E06556g: enables, IEA
